Organism: Homo sapiens
Source: miEAA, NPInter mature

microRNAs (28):
hsa-miR-103a-2-5p hsa-miR-1306-3p hsa-miR-130a-3p hsa-miR-130b-3p hsa-miR-136-3p hsa-miR-15b-5p hsa-miR-16-1-3p hsa-miR-185-3p hsa-miR-190a-5p hsa-miR-195-3p hsa-miR-301a-3p hsa-miR-301b-3p hsa-miR-3188 hsa-miR-324-3p hsa-miR-424-5p hsa-miR-4295 hsa-miR-4458 hsa-miR-4500 hsa-miR-454-3p hsa-miR-485-3p hsa-miR-497-3p hsa-miR-503-3p hsa-miR-583 hsa-miR-668-3p hsa-miR-6884-5p
hsa-miR-7-2-3p hsa-miR-875-3p hsa-miR-98-5p

microRNA set: GMPPA
